microRNA set: chr27 5284832 5301454
Species: Gallus gallus
Database: miEAA, miRBase Cluster precursor

microRNAs (2):
gga-mir-12256, gga-mir-12257
